Disease: Portal Hypertension
Species: Homo sapiens
Database: DisGeNET, all sources
UMLS: C0020541
Class: Disease or Syndrome

Score 0.3 or more (6):
VEGFA, NOS3, AVP, DGUOK, KCNN3, F5

Score 0.1 to 0.3 (79):
- HMOX1 (heme oxygenase 1)
- TNF (tumor necrosis factor)
- NR1H4 (nuclear receptor subfamily 1 group H member 4)
- ANGPT2 (angiopoietin 2)
- EDN1 (endothelin 1)
- NOS1 (nitric oxide synthase 1)
- PIK3R1 (phosphoinositide-3-kinase regulatory subunit 1)
- VASH1 (vasohibin 1)
- CPEB1 (cytoplasmic polyadenylation element binding protein 1)
- GRK2 (G protein-coupled receptor kinase 2)
- ALOX5 (arachidonate 5-lipoxygenase)
- ARRB2 (arrestin beta 2)
- BDKRB2 (bradykinin receptor B2)
- CX3CR1 (C-X3-C motif chemokine receptor 1)
- DBH (dopamine beta-hydroxylase)
- DDC (dopa decarboxylase)
- DUSP1 (dual specificity phosphatase 1)
- EDNRA (endothelin receptor type A)
- EDNRB (endothelin receptor type B)
- MTOR (mechanistic target of rapamycin kinase)
- HSP90AA1 (heat shock protein 90 alpha family class A member 1)
- IL1B (interleukin 1 beta)
- NGFR (nerve growth factor receptor)
- SERPINF1 (serpin family F member 1)
- PRL (prolactin)
- PTEN (phosphatase and tensin homolog)
- PTGS2 (prostaglandin-endoperoxide synthase 2)
- CX3CL1 (C-X3-C motif chemokine ligand 1)
- TH (tyrosine hydroxylase)
- TIMP2 (TIMP metallopeptidase inhibitor 2)
- XDH (xanthine dehydrogenase)
- NR1D1 (nuclear receptor subfamily 1 group D member 1)
- JAK2 (Janus kinase 2)
- NOTCH1 (notch receptor 1)
- GDF2 (growth differentiation factor 2)
- PKHD1 (PKHD1 ciliary IPT domain containing fibrocystin/polyductin)
- DLL4 (delta like canonical Notch ligand 4)
- ACVRL1 (activin A receptor like type 1)
- CALR (calreticulin)
- ENG (endoglin)
- GBE1 (1,4-alpha-glucan branching enzyme 1)
- GPR35 (G protein-coupled receptor 35)
- HLA-DRB1 (major histocompatibility complex, class II, DR beta 1)
- SP110 (SP110 nuclear body protein)
- RBPJ (recombination signal binding protein for immunoglobulin kappa J region)
- IL12A (interleukin 12A)
- IL12RB1 (interleukin 12 receptor subunit beta 1)
- IRF5 (interferon regulatory factor 5)
- SMAD4 (SMAD family member 4)
- MPL (MPL proto-oncogene, thrombopoietin receptor)
- MST1 (macrophage stimulating 1)
- POU2AF1 (POU class 2 homeobox associating factor 1)
- SPIB (Spi-B transcription factor)
- TCF4 (transcription factor 4)
- ALMS1 (ALMS1 centrosome and basal body associated protein)
- CLDN1 (claudin 1)
- TJP2 (tight junction protein 2)
- TNFSF15 (TNF superfamily member 15)
- FARSB (phenylalanyl-tRNA synthetase subunit beta)
- RPGRIP1L (RPGRIP1 like)
- TNPO3 (transportin 3)
- SHPK (sedoheptulokinase)
- ANKRD11 (ankyrin repeat domain 11)
- NEUROG3 (neurogenin 3)
- DCDC2 (doublecortin domain containing 2)
- TET2 (tet methylcytosine dioxygenase 2)
- SLC30A10 (solute carrier family 30 member 10)
- BTNL2 (butyrophilin like 2)
- INPP5E (inositol polyphosphate-5-phosphatase E)
- ARHGAP31 (Rho GTPase activating protein 31)
- CC2D2A (coiled-coil and C2 domain containing 2A)
- DOCK6 (dedicator of cytokinesis 6)
- MMEL1 (membrane metalloendopeptidase like 1)
- STN1 (STN1 subunit of CST complex)
- ITCH (itchy E3 ubiquitin protein ligase)
- TMEM67 (transmembrane protein 67)
- PIGM (phosphatidylinositol glycan anchor biosynthesis class M)
- GLIS3 (GLIS family zinc finger 3)
- EOGT (EGF domain specific O-linked N-acetylglucosamine transferase)

Score below 0.1, mostly text-mined (82):
- VWF (von Willebrand factor)
- REN (renin)
- ACE (angiotensin I converting enzyme)
- ALB (albumin)
- MAS1 (MAS1 proto-oncogene, G protein-coupled receptor)
- GPBAR1 (G protein-coupled bile acid receptor 1)
- AFP (alpha fetoprotein)
- AGT (angiotensinogen)
- SERPINA1 (serpin family A member 1)
- RARRES2 (retinoic acid receptor responder 2)
- PDE5A (phosphodiesterase 5A)
- XPR1 (xenotropic and polytropic retrovirus receptor 1)
- DDAH1 (dimethylarginine dimethylaminohydrolase 1)
- ACE2 (angiotensin converting enzyme 2)
- CPEB4 (cytoplasmic polyadenylation element binding protein 4)
- PNPLA3 (patatin like domain 3, 1-acylglycerol-3-phosphate O-acyltransferase)
- NAT2 (N-acetyltransferase 2)
- ADRB3 (adrenoceptor beta 3)
- AGTR1 (angiotensin II receptor type 1)
- ANGPT1 (angiopoietin 1)
- KLK3 (kallikrein related peptidase 3)
- RHOA (ras homolog family member A)
- ATIC (5-aminoimidazole-4-carboxamide ribonucleotide formyltransferase/IMP cyclohydrolase)
- BCS1L (BCS1 ubiquinol-cytochrome c reductase complex chaperone)
- CA9 (carbonic anhydrase 9)
- CHI3L1 (chitinase 3 like 1)
- CST3 (cystatin C)
- CCN2 (cellular communication network factor 2)
- CTNNB1 (catenin beta 1)
- DECR1 (2,4-dienoyl-CoA reductase 1)
- FBL (fibrillarin rRNA 2'-O-methyltransferase)
- UTS2R (urotensin 2 receptor)
- GPT (glutamic--pyruvic transaminase)
- CXCL1 (C-X-C motif chemokine ligand 1)
- HFE (homeostatic iron regulator)
- TLX2 (T cell leukemia homeobox 2)
- HSPA4 (heat shock protein family A (Hsp70) member 4)
- IFNA1 (interferon alpha 1)
- IFNA13 (interferon alpha 13)
- IL6 (interleukin 6)
- IL17A (interleukin 17A)
- IL18 (interleukin 18)
- KDR (kinase insert domain receptor)
- LCN2 (lipocalin 2)
- LGALS3 (galectin 3)
- LGALS9 (galectin 9)
- MEOX2 (mesenchyme homeobox 2)
- NOS2 (nitric oxide synthase 2)
- PCNA (proliferating cell nuclear antigen)
- PDGFRB (platelet derived growth factor receptor beta)
- PGF (placental growth factor)
- PPARA (peroxisome proliferator activated receptor alpha)
- PPARG (peroxisome proliferator activated receptor gamma)
- PTGS1 (prostaglandin-endoperoxide synthase 1)
- RBP4 (retinol binding protein 4)
- DDI2 (DDI proteasomal shuttling factor 2)
- SPP1 (secreted phosphoprotein 1)
- SST (somatostatin)
- TGFB1 (transforming growth factor beta 1)
- TIMP1 (TIMP metallopeptidase inhibitor 1)
- TM7SF2 (transmembrane 7 superfamily member 2)
- ARHGEF1 (Rho guanine nucleotide exchange factor 1)
- ADIPOQ (adiponectin, C1Q and collagen domain containing)
- KLF2 (KLF transcription factor 2)
- SH2B2 (SH2B adaptor protein 2)
- UTS2 (urotensin 2)
- NAAA (N-acylethanolamine acid amidase)
- MAT2B (methionine adenosyltransferase 2 non-catalytic beta subunit)
- TNFRSF12A (TNF receptor superfamily member 12A)
- ISYNA1 (inositol-3-phosphate synthase 1)
- ANO1 (anoctamin 1)
- IMPACT (impact RWD domain protein)
- RETN (resistin)
- PCDH20 (protocadherin 20)
- ZNF469 (zinc finger protein 469)
- BOC (BOC cell adhesion associated, oncogene regulated)
- TXNRD3 (thioredoxin reductase 3)
- UTS2B (urotensin 2B)
- NANOS1 (nanos C2HC-type zinc finger 1)
- NANOS3 (nanos C2HC-type zinc finger 3)
- SMIM1 (small integral membrane protein 1 (Vel blood group))
- MIR26B (microRNA 26b)
